# AT3G11280 binding targets

Organism: Arabidopsis thaliana
Source: Plant Cistrome DAP-seq (O'Malley et al. 2016)
Assay: DAP-seq on native, methylated leaf genomic DNA
Peaks: 2031
Target rule: peak summit from 1,000 bp upstream to 200 bp downstream of the gene start

Genes with a peak near their start (620):
YUC2, AT3G51325, AT1G43171, AT1G21780, TAF12, GA20OX5, AT2G44730, FBA7, AT1G63550, MHX, AT5G52780, AT3G25120, ROP2, AT5G24890, AT3G22210, STP2, AT3G05150, AT1G20970, AT1G15002, AT1G29640, WRKY62, AT2G31820, OEP16-3, TET8, AT5G65540,
AT4G17180, AT1G26160, AT5G44565, AT5MAT, AT3G19895, ACX4, AT1G68140, AT5G10530, AT4G33110, HB30, ATPC1, AT3G12290, AT5G27770, AT1G07210, GT13, AT2G04190, PSBO2, AT5G62960, ERF73, APC6, ARA1, J3, AT2G38250, NUDT21, AT3G16120,
MIR865, AT2G02970, AT4G16790, AT3G25130, AT5G06370, AT3G01326, AT2G01023, AT3G10020, AT4G14200, AT3G11460, AT1G67470, AT5G59230, AT2G24240, AT1G64340, GT-1, AT4G21460, AT4G38370, AT4G35725, NAC6, AT1G52270, AT4G03038, EXPA6, SKIP2, AT3G15300, AT5G46770,
UPF3, AT1G69485, ASD1, AT3G55070, AT1G07440, MIR167a, AT3G29639, DET3, AT3G11800, AT1G51400, AT2G40110, SULTR3;5, AT2G01720, AT1G02550, PUM24, PrfB3, AT4G36860, PSB28, ABS2, AT4G00238, SBT1.3, LOG7, LHT2, XTH11, CYP706A5,
AT1G33050, TSD2, LCR8, SEN1, AT3G14710, ANK, AT1G15610, AT1G15010, AT5G64460, ZF2, PCK2, AT3G53550, AT1G19397, AT4G17740, LETM1, ATL15, BGAL4, AT5G49320, CSY1, AT2G32470, AT3G10460, DIN9, AT3G23270, AT4G35130, AT3G60897,
AT4G01335, AT2G40240, AT3G48185, AT1G01490, XXT4, ATPMEPCRC, VPS25, AT3G45252, AT5G42200, AT5G63940, AT3G58320, AT1G22110, MRU1, PDE340, AT2G47120, AT3G16350, AT1G11915, AT1G24250, RBCS2B, AT1G72640, AT1G07700, AT1G76290, PTAC6, OTP85, AT5G65910,
AT5G61300, AT1G03320, FRO7, AT1G14755, AT2G32500, FIM5, AT3G15780, AT2G15740, AT3G30768, AT1G26815, CRLK1, AT5G63250, MAPKKK6, AT3G23970, PFA-DSP3, AT5G50340, AT5G03285, ECT4, SCPL13, ALDH2B7, WRKY42, AT2G22821, AT5G39080, AT1G05310, RBCS3B,
AT5G49448, PUP1, AT2G37230, AT1G22651, RBCS1A, ALB1, AT3G17570, MYB22, PSB27, AT5G65900, AT5G11280, AT2G22088, AT4G14270, AT1G12440, AT4G35750, SCRL5, AT5G35480, AT2G33200, SSR16, AT5G06360, AT3G26720, LHCA4, AT2G34580, AT1G69680, AT1G60913,
AT4G11355, UBC5, AT5G55830, AT2G02840, RTFL11, SKIP1, ALY3, SPP1, AT1G15045, RLM1, AT2G09838, AT2G33940, PKT3, mtLPD1, AT5G51390, RBP1, AT3G28600, CYP76C6, PIF3, CPSF100, IMP4, TPX2, AT2G03750, AT1G13810, AT1G44094,
AT5G55690, GLY3, bZIP1, HVA22E, NOV, AT3G15570, AT1G28120, PSBX, AT5G06770, AT5G43520, M10, AT3G15450, AT2G37990, AT4G32030, ZW18, AT4G22820, DCL4, OVA5, AT1G23390, AT3G06868, RALFL12, PIRL5, MLP43, AT1G31760, AT4G13790,
AT1G21580, AT1G63210, AT4G16680, AT1G02816, AT3G58400, MIOX4, AT5G40630, AT2G11778, CYCA3;4, CID3, AT5G03310, AT5G05200, AT1G17345, AT5G45973, AT2G38410, AT3G50337, AT4G19580, AT4G21920, AT2G41130, TPS9, BT2, ZIP8, AT3G59480, AT1G04420, ZFN2,
AT5G29560, AT4G36000, AT2G44735, AT4G17250, AT1G07985, GA20OX4, AT5G10950, SDHAF2, EMB3114, SESA5, AT1G60750, AT1G72645, AT2G43540, RABE1b, CYP79A2, APE2, BBX21, ACX3, AT5G65660, ABP1, AT3G14910, AT5G67510, PORA, MAP70-5, AT4G16670,
EXLB1, FER, AUR2, AT2G02590, AT2G39170, CSLB04, AT4G12590, AT1G42960, AT5G50310, AT2G33160, AT1G10980, AT2G41120, AT2G35170, AT2G46550, AT5G48590, WRKY75, CSY2, AT5G20030, HK2, AT5G07170, AT3G61389, AT4G28290, AT1G13460, PRK, AT4G25940,
IQD28, AT3G23080, GL2, APL4, IDH-V, RABC2A, LPA66, AT5G10540, AT5G26800, AT1G49260, DRT112, PRA1.B3, AT4G33480, AT3G26560, AT5G28500, AT3G62540, AT2G09388, SKOR, EDA24, DIP2, RL5, AT4G16563, AT5G58340, GAPA-2, CA1,
AT5G46010, c-NAD-MDH1, AT5G55132, AT3G09035, KAPP, TPS8, AT5G58030, ETL1, AT3G30769, AT2G04790, AT5G13825, SDC, AT3G58390, WRKY46, AT4G33120, AT5G63520, RHS8, AT1G51120, PPT2, SIS, AT3G51320, AT5G44680, AT1G68580, AT4G09070, ATG8E,
MIR169d, AT1G34315, NAC044, AT4G04985, LHCB4.1, AT5G51680, bHLH38, AT2G36770, AT1G21610, FUT11, AT1G78010, AT5G44080, AT4G11770, AT4G35730, AT3G55060, FTSH12, CKB2, AT5G27850, GALK, DIN11, DIN2, AT2G41790, RPB5D, BMY3, AT1G22120,
AT4G02210, AT5G45520, AT2G46670, TRFL7, CHLM, AT3G26561, NF-YB3, AT4G28080, AT4G14260, MC1, AT5G39110, AT5G04760, TIM17-1, AT5G64780, AT1G62320, AT1G44130, ECIP1, AT3G59230, EMP1, AT3G62550, MTACP-1, SCPL27, AT5G55570, AT3G42380, HVA22G,
PAT2, MLP329, BBC1, AT5G35100, TES, MEE27, AT4G37710, AT3G18350, AT5G66940, AT3G04854, WNK9, RBCS1B, ABCG30, AT1G20967, AT2G22650, AT4G27700, AT1G72060, LQY1, AT4G40011, AT2G38870, NF-YC10, AT5G06560, PSAD-1, AT4G14530, AT3G59940,
AT2G25890, AT3G48200, AT1G31040, AT2G28120, HMG1, PIL6, AT5G17960, LHCB2.2, AT5G54540, UBP1, AT2G38420, GAT1_2.1, SPC98, AT3G09032, AT4G29654, AT3G41979, AT2G13290, APG2, AT3G25750, AT3G12460, MIR861, AT1G15015, HXK1, DIS2, AT2G33930,
CLE2, CRK, AT1G64490, LCR44, AT4G38490, RPA2, TBL20, AVA-P2, AT3G51250, AT5G61590, AT5G56865, LHCB4.3, AT2G22145, MEE14, PnsL1, SmD3, AT5G55650, AT1G55230, AT1G29480, AT4G00234, AT3G43710, AT3G28715, AT5G48270, DML2, AT4G02220,
AT1G74830, MPK17, AT5G24735, AT2G03933, GLX2-1, AT5G51030, PSAN, AT4G22750, AT1G63790, SNG1, NRT1.8, SNRK2.10, AT2G17410, AT3G61390, AT1G34220, MIR848, AT3G30770, CHUP1, AT4G39675, AT3G15440, AT3G25290, AT4G30910, AT4G27450, MRL7-L, AT5G63260,
AT2G21530, INT4, GRF2, APK4, AT3G11690, NFXL2, AT4G26288, AT3G15585, AT4G01516, AT5G40060, ACS4, RPS9, AT4G13440, ACX1, AT1G51130, AT5G43830, AT2G15770, AT1G55220, AT5G20180, AT2G37370, BT5, AT1G52820, AT5G19950, AT4G05350, UGD2,
RPL15, MIR156a, AT3G29240, UGT85A1, ATPMEPCRB, AT5G16330, AT4G00305, MGT5, AT3G55485, RABA6a, AT2G39000, AT1G13650, AT5G06380, MPK19, NAM, AT2G24550, AT2G43440, AT1G53550, BUB3.1, AT2G22482, AT2G02835, AT5G65535, RTFL21, AT3G19660, TGA9,
AT5G26320, AT5G46040, AT5G02021, FRO6, AT1G18990, UPB1, KT1, NIP6;1, APA1, YSL5, AT1G52810, AT2G22880, DiT2.2, AT5G04920, AT3G18170, AT2G22790, AT1G27050, FAS2, RSH3, AT1G62760, HVA22C, LTO1, ARL, AT2G26030, GUT15,
AT5G65533, AT3G51700, IMPA-2, NYC1, TBL12, AT5G66590, AT5G06670, AT4G08395, AT4G17940, AT4G16840, QSOX1, AT1G02540, AT5G50345, AT1G78760, CYP709B3, AT4G18975, AT4G26540, AT3G19663, ASAT1, GPAT1

Family: MYBrelated
Product: Duplicated homeodomain-like superfamily protein
GEO sample: GSM1925512
